microRNA set: GO0019992 diacylglycerol binding
Species: Homo sapiens
Database: miEAA, miRWalk GO mature

microRNAs (19):
hsa-let-7b-5p, hsa-miR-192-5p, hsa-miR-21-5p, hsa-miR-26b-5p, hsa-miR-16-5p, hsa-miR-215-5p, hsa-miR-106b-5p, hsa-miR-331-3p, hsa-miR-877-5p, hsa-miR-1-3p, hsa-miR-335-5p, hsa-miR-183-5p, hsa-miR-125b-5p, hsa-miR-1229-3p, hsa-miR-484, hsa-miR-149-5p, hsa-miR-155-5p, hsa-miR-375-3p, hsa-miR-615-3p
